GO term: regulation of mitophagy
Species: Homo sapiens
Database: Gene Ontology annotations
Description: Any process that modulates the frequency, rate or extent of macromitophagy.
Identifier: GO:1901524
Synonyms: regulation of macromitophagy
Parent terms: is a regulation of macroautophagy; is a regulation of autophagy of mitochondrion
Regulates: regulates mitophagy
Child terms with annotated genes: negative regulation of mitophagy (9); positive regulation of mitophagy (23); regulation of type 2 mitophagy (12)
Aspect: biological process
Evidence codes: HMP high-throughput mutant phenotype; IDA direct assay; IEA electronic annotation; IGI genetic interaction; IMP mutant phenotype; ISS sequence or structural similarity; NAS non-traceable author statement

Genes annotated directly (14):
- USP36 (ubiquitin specific peptidase 36): involved in, HMP PMID:24912190
- SREBF1 (sterol regulatory element binding transcription factor 1): involved in, IMP PMID:24912190
- FZD5 (frizzled class receptor 5): involved in, HMP PMID:24912190
- PARL (presenilin associated rhomboid like): involved in, IEA; ISS PMID:21355049
- FKBP8 (FKBP prolyl isomerase 8): involved in, IDA PMID:28381481; IDA PMID:31908024
- GSK3A (glycogen synthase kinase 3 alpha): involved in, IMP PMID:24912190
- DNM1L (dynamin 1L): involved in, IGI with PINK1 PMID:19279012
- CSNK2A2 (casein kinase 2 alpha 2): involved in, HMP PMID:24912190
- RBX1 (ring-box 1): involved in, NAS PMID:36135912
- SKP1 (S-phase kinase associated protein 1): involved in, NAS PMID:36135912
- FBXL4 (F-box and leucine rich repeat protein 4): involved in, NAS PMID:36135912
- FBXW7 (F-box and WD repeat domain containing 7): involved in, IMP PMID:24912190
- SREBF2 (sterol regulatory element binding transcription factor 2): involved in, HMP PMID:24912190
- CUL1 (cullin 1): involved in, NAS PMID:36135912

Genes annotated directly: involved in, IEA (4):
- ADCY10 (adenylate cyclase 10)
- BNIP3L (BCL2 interacting protein 3 like)
- CTTN (cortactin)
- VDAC1 (voltage dependent anion channel 1)

Complexes and other annotated entities (1):
- SCF E3 ubiquitin ligase complex, FBXL4 variant: involved in, NAS PMID:36135912

Further genes annotated to more specific terms (28):
- IRGM (immunity related GTPase M)
- HDAC6 (histone deacetylase 6)
- AMBRA1 (autophagy and beclin 1 regulator 1)
- USP30 (ubiquitin specific peptidase 30)
- HK2 (hexokinase 2)
- TOMM7 (translocase of outer mitochondrial membrane 7)
- HTRA2 (HtrA serine peptidase 2)
- STUB1 (STIP1 homology and U-box containing protein 1)
- HTT (huntingtin)
- DELE1 (DAP3 binding cell death enhancer 1)
- CDC37 (cell division cycle 37, HSP90 cochaperone)
- UBE2A (ubiquitin conjugating enzyme E2 A)
- PPTC7 (protein phosphatase targeting COQ7)
- SLC25A4 (solute carrier family 25 member 4)
- PINK1 (PTEN induced kinase 1)
- VPS13D (vacuolar protein sorting 13 homolog D)
- ATP5IF1 (ATP synthase inhibitory factor subunit 1)
- CERS1 (ceramide synthase 1)
- SLC25A5 (solute carrier family 25 member 5)
- TSC2 (TSC complex subunit 2)
- NOD2 (nucleotide binding oligomerization domain containing 2)
- EIF2AK1 (eukaryotic translation initiation factor 2 alpha kinase 1)
- TSPO (translocator protein)
- MUL1 (mitochondrial E3 ubiquitin protein ligase 1)
- FBXO7 (F-box protein 7)
- VPS13C (vacuolar protein sorting 13 homolog C)
- PRKN (parkin RBR E3 ubiquitin protein ligase)
- HUWE1 (HECT, UBA and WWE domain containing E3 ubiquitin protein ligase 1)
